Organism: Homo sapiens
Source: Harmonizome dataset COMPARTMENTS Curated Protein Localization Evidence Scores
Set type: cellular component
Association: protein-cellular component associations by integrating evidence from manual literature curation
Measurement: association by literature curation

Genes (121):
DHRS4, PEX14, PEX16, EHHADH, DDO, PGAM5, HMGCL, HMGCR, IDH1, IMPDH2, DNM1L, PEX13, PEX10, PEX19, MAP2K2, PIPOX, TTC1, PMVK, PEX26, NUDT12, BAAT, CAT, CROT, EPHX2, ACOT8,
ACOT4, PEX1, ECI2, CNOT1, IDE, GSTK1, HSDL2, PNPLA8, SCP2, TRIM37, MARF1, HAO1, MUL1, FAR1, PEX12, PEX3, PEX2, PEX5, PEX7, PEX6, POMC, CRAT, SLC25A17, VIM, DAO,
HAO2, PECR, ACOX2, ACOX3, ALDH3A2, ACBD5, ACAA1, AGPS, MPV17, GNPAT, ECH1, MLYCD, IDI1, SOD1, TYSND1, PEX11G, HSD17B4, IDI2, ATAD1, FIS1, PXMP4, MPV17L, SLC27A2, NOS2, ABCD1,
ABCD3, ABCD2, ABCD4, ACOX1, MFF, MAVS, AMACR, HACL1, PRDX5, LONP2, AGXT, RAB8B, PHYH, PEX11A, PEX11B, PTGR3, FAR2, TMEM135, PAOX, GRHPR, TKT, NUDT7, FABP1, MGST1, PXT1,
ACSL6, PEX5L, MTARC2, ACSL4, ACSL3, URAD, NUDT19, ACAD11, SZT2, SERHL2, XDH, TMEM35A, ISOC1, FNDC5, STING1, PRDX1, DECR2, PLAAT1, GBF1, ACOXL, ACSL1

Gene set: peroxisome
A small organelle enclosed by a single membrane, and found in most eukaryotic cells. Contains peroxidases and other enzymes involved in a variety of metabolic processes including free radical detoxification, lipid catabolism and biosynthesis, and hydrogen peroxide metabolism. (Gene Ontology, GO_0005777)
